Organism: Xenopus tropicalis
Source: Gene Ontology annotations
Aspect: biological process
Evidence codes: IBA biological aspect of ancestor; IEA electronic annotation

Genes annotated directly (3):
- gpt2 (glutamic-pyruvate transaminase (alanine aminotransferase) 2): acts upstream of or within, IEA
- gpt (glutamic-pyruvate transaminase (alanine aminotransferase)): acts upstream of or within, IEA
- agxt2 (alanine--glyoxylate aminotransferase 2): involved in, IBA

GO term: L-alanine catabolic process
The chemical reactions and pathways resulting in the breakdown of L-alanine.
Identifier: GO:0042853
Synonyms: L-alanine breakdown; L-alanine catabolism; L-alanine degradation
Parent terms: is a amino acid catabolic process; is a proteinogenic amino acid catabolic process
